hermaphrodite germ-line sex determination (GO:0040021)
Caenorhabditis elegans, WormEnrichr library GO Biological Process GeneRIF Predicted zscore

Set type: genes predicted for the term from their co-expression with genes already linked to it

Genes (200):
him-6, efl-1, nasp-2, wee-1.3, inx-22, gon-4, dock-11, ntl-2.2, cgh-1, npp-8, pold-1, nmy-2, mip-2, sumv-1, rme-2, mel-28, srgp-1, cpg-1, lem-4, ced-9, F31F6.1, cye-1, mlh-1, rga-3, glp-1,
rev-3, xpo-1, R07B7.2, C50F2.2, tim-1, smc-6, ulp-2, C27D9.1, aka-1, Y77E11A.7, puf-7, scc-3, abi-1, mcm-10, citk-2, act-2, cbd-1, snpc-4, mre-11, egg-3, npp-3, meg-2, athp-1, T05F1.2, mbtr-1,
drsh-1, mex-1, npp-10, samp-1, isw-1, lex-1, hpo-40, rif-1.1, C28A5.1, nfx-1, sel-5, F40F8.11, wdr-5.3, hrde-1, apr-1, parp-1, athp-2, H04D03.2, cyk-4, nemp-1, hcp-4, nos-3, rsa-2, W06B4.1, npp-9,
mex-5, lin-54, hira-1, Y34D9A.7, spd-2, top-2, wago-1, F54E12.2, memi-1, deps-1, ect-2, sep-1, mask-1, C06A1.4, bltp-2, puf-5, lotr-1, zif-1, pup-2, K09E3.7, klp-19, T19B4.5, imb-3, scc-1, cdt-2,
cdc-25.1, npp-7, npp-21, him-1, Y53F4B.9, hsr-9, gld-3, mcd-1, mcm-3, rnp-8, msh-6, F19B10.5, xnd-1, chs-1, cpb-3, mrp-4, T07C4.3, dna-2, Y73B3A.1, tlk-1, pole-1, kin-4, nefr-1, oops-1, F31F6.2,
lem-3, npp-14, set-21, usp-48, pqn-59, mcm-7, icp-1, Y57A10A.31, puf-3, ubr-5, larp-5, F33E11.3, gpa-16, ani-1, lin-36, sqv-5, C50E3.5, W03C9.2, zwl-1, Y43E12A.3, puf-11, hrpu-1, ifet-1, ari-1.4, ima-2,
zyg-12, smgl-2, rmh-1, rcor-1, gon-14, W04A8.6, dog-1, orc-1, F26G1.1, clk-2, nos-1, ergo-1, wago-4, trcs-2, dnsn-1, gla-3, memi-2, zyg-9, oma-2, hcp-1, Y48G1C.8, K12D12.5, F46B6.5, spr-5, dsh-2,
set-9, smc-3, mcm-2, T13F2.6, ppm-1.D, C49F5.6, ccep-97, ani-2, D1044.6, brf-1, pash-1, smc-4, xpf-1, R119.1, C08F8.3, ced-3, sun-1, zen-4, plk-1, C50B6.3, mes-4, spt-16, gsox-1, ctf-4, tbc-2
